PD178931
Homo sapiens, Probes & Drugs

Targets (4):
- DRD1 (dopamine receptor D1): biochemical pActivity 5.12
- DRD2 (dopamine receptor D2): cellular pActivity 5.57
- DRD3 (dopamine receptor D3): cellular pActivity 5.68
- DRD4 (dopamine receptor D4): cellular pActivity 7.7
